Organism: Homo sapiens
Source: Harmonizome dataset Reactome Pathways
Set type: pathway
Association: protein-pathway associations from curated pathways
Measurement: association by literature curation

Genes (24):
B2M, CALR, CANX, ERAP1, ERAP2, HLA-A, HLA-B, HLA-C, HLA-E, HLA-F, HLA-G, HSPA5, PDIA3, SAR1B, SEC13, SEC23A, SEC24A, SEC24B, SEC24C, SEC24D, SEC31A, TAP1, TAP2, TAPBP

Gene set: Antigen Presentation: Folding, assembly and peptide loading of class I MHC
Link: http://www.reactome.org/PathwayBrowser/#/R-HSA-983170
